Organism: Drosophila melanogaster
Source: Gene Ontology annotations
Aspect: biological process
Evidence codes: IDA direct assay; IEP expression pattern; IMP mutant phenotype

Genes annotated directly (2):
- ine (inebriated): involved in, IMP PMID:25613130
- TotA (Turandot A): involved in, IDA PMID:11369236; IEP PMID:11369236

Further genes annotated to more specific terms (4):
- Desi (Desiccate)
- ITP (Ion transport peptide)
- CapaR (Capability receptor)
- adp (adipose)

GO term: response to water deprivation
Any process that results in a change in state or activity of a cell or an organism (in terms of movement, secretion, enzyme production, gene expression, etc.) as a result of a water deprivation stimulus, prolonged deprivation of water.
Identifier: GO:0009414
Synonyms: response to dehydration; response to drought; response to thirst
Parent terms: is a response to stress; is a response to water
Child terms with annotated genes: response to desiccation (4); cellular response to water deprivation (1)
